Disease: Metabolic Syndrome
Species: Homo sapiens
Database: Comparative Toxicogenomics Database
Identifier: MESH:D024821

Marker or mechanism genes (23):
- ADIPOQ (adiponectin, C1Q and collagen domain containing): PMID 16793964, 17618945, 18162013, 20833989
- CCL2 (C-C motif chemokine ligand 2): PMID 16188961, 18486454
- CELA2A (chymotrypsin like elastase 2A): PMID 31358993
- CRP (C-reactive protein): PMID 16644639
- FGF15: PMID 28673684
- GPR17 (G protein-coupled receptor 17): PMID 34144038
- HMGA1 (high mobility group AT-hook 1): PMID 23512162
- HTR2C (5-hydroxytryptamine receptor 2C): PMID 17632216, 18515891, 19142101
- IL18 (interleukin 18): PMID 16644639
- IL6 (interleukin 6): PMID 16644639
- INPPL1 (inositol polyphosphate phosphatase like 1): PMID 15220217
- INS (insulin): PMID 11274935, 16259526
- LBP (lipopolysaccharide binding protein): PMID 23349936
- LEP (leptin): PMID 16793964, 18515891
- NEIL1 (nei like DNA glycosylase 1): PMID 16446448, 17389588
- NOS3 (nitric oxide synthase 3): PMID 12947532, 15269839, 20876122
- NR1I2 (nuclear receptor subfamily 1 group I member 2): PMID 20869355
- NR1I3 (nuclear receptor subfamily 1 group I member 3): PMID 20869355
- PON1 (paraoxonase 1): PMID 21573798
- RETN (resistin): PMID 18328350
- SHBG (sex hormone binding globulin): PMID 16968811, 17992261
- SIRT1 (sirtuin 1): PMID 20068143
- TRIB3 (tribbles pseudokinase 3): PMID 18497449
